# 180083-23-2

Organism: Homo sapiens
Source: DSigDB
Evidence: ChEMBL activity

Targets (5):
- CYP2C9 (cytochrome P450 family 2 subfamily C member 9): AC50 7943.28 nM; Potency 7943.3 nM
- CYP2D6 (cytochrome P450 family 2 subfamily D member 6 (gene/pseudogene)): AC50 31622.8 nM; Potency 31622.8 nM
- CYP2C19 (cytochrome P450 family 2 subfamily C member 19): AC50 3981.07 nM; Potency 3981.1 nM
- THPO (thrombopoietin): Potency 12589.3 nM
- TP53 (tumor protein p53): Potency 15848.9 nM; Potency 10000.0 nM
